deoxycytidine metabolic process
Mus musculus, Gene Ontology annotations

The chemical reactions and pathways involving deoxycytidine, 2-deoxyribosylcytosine, one of the four major nucleosides of DNA.

Identifier: GO:0046092
Synonyms: deoxycytidine metabolism
Parent terms: is a pyrimidine deoxyribonucleoside metabolic process
Child terms with annotated genes: deoxycytidine catabolic process (1)
Aspect: biological process
Evidence codes: ISO sequence orthology

Genes annotated directly (2):
- Dck (deoxycytidine kinase): involved in, ISO
- Tk2 (thymidine kinase 2, mitochondrial): involved in, ISO

Further genes annotated to more specific terms (1):
- Cda (cytidine deaminase)
